# TFE3

Organism: Homo sapiens
Source: miEAA, miRTarBase mature

microRNAs (2):
hsa-miR-335-5p hsa-miR-455-3p
